# normal macroautophagy

Organism: Schizosaccharomyces pombe
Source: PomBase single-locus phenotype annotations

A cellular process phenotype in which macroautophagy is normal (i.e. indistinguishable from wild type). Macroautophagy is the major pathway by which cells digest parts of their own cytoplasm.

Genes whose perturbation gives this phenotype (10):
- epr1 (ATPase co-chaperone protein): epr1delta (deletion, microscopy) PMID:32735772
- ste11 (DNA-binding transcription factor Ste11): ste11delta (deletion, microscopy) PMID:17295836
- vps38 (phophatidylinositol 3-kinase complex subunit Vps38): vps38delta (deletion, Other) PMID:23950735
- atg2402 (autophagy associated protein): atg2402delta (deletion, Western blot assay) PMID:27737912
- hfl1 (transporter Hfl1): hfl1delta (deletion, Western blot assay) PMID:30451685
- hri2 (eIF2 alpha kinase Hri2): hri2delta (deletion, gel electrophoresis) PMID:33534698
- snx41 (sorting nexin Snx41): snx41delta (deletion, Western blot assay) PMID:27737912
- hri1 (eIF2 alpha kinase Hri1): hri1delta (deletion, gel electrophoresis) PMID:33534698
- atg24 (autophagy associated protein Atg24): atg24delta (deletion, Western blot assay) PMID:27737912
- atg20 (sorting nexin Atg20): atg20delta (deletion, Western blot assay) PMID:27737912

Further genes annotated to more specific terms (10):
- ape2 (aminopeptidase Ape2)
- atg11 (autophagy associated protein kinase regulator Atg11)
- atg12 (autophagy-associated ubiquitin-like modifier Atg12)
- fal1 (ATP-dependent RNA helicase)
- gcn2 (eIF2 alpha kinase Gcn2)
- hva22 (ER membrane organization protein, HVA22/TB2/DP1 family protein)
- lap2 (aminopeptidase Lap2)
- nbr1 (protein Nbr1)
- scs2 (VAP family protein)
- scs22 (VAMP/synaptobrevin-associated protein family protein)

Identifier: FYPO:0000385
Parent terms: is a normal cellular process
Child terms with annotated genes: normal macroautophagy during nitrogen starvation (10); normal macroautophagy during cellular response to endoplasmic reticulum stress (3); normal macroautophagy during sulfur starvation (1)
